Organism: Homo sapiens
Source: Harmonizome
curated annotations of genes with molecular functions

formyltetrahydrofolate dehydrogenase activity: ALDH1L1, ALDH1L2
  Catalysis of the reaction: 10-formyltetrahydrofolate + H(2)O + NADP(+) = (6S)-5,6,7,8-tetrahydrofolate + CO(2) + H(+) + NADPH. (Gene Ontology, GO_0016155)
H3K9me3 modified histone binding: DPF2, HDGFL2
cytoskeleton-nuclear membrane anchor activity: SUN1, SUN2, SYNE1, SYNE2, SYNE3
JUN kinase phosphatase activity: DUSP19
  Catalysis of the reaction: JUN kinase serine/threonine/tyrosine phosphate + H2O = JUN kinase serine/threonine/tyrosine + phosphate. (Gene Ontology, GO_0008579)
alpha-tocopherol omega-hydroxylase activity: CYP4F2
  Catalysis of the reaction: alpha-tocopherol + O2 + NADPH + H+ = 13'-hydroxy-alpha-tocopherol + NADP+ + H2O . (Gene Ontology, GO_0052871)
dihydropyrimidinase activity: CRMP1, DPYS, DPYSL2, DPYSL3, DPYSL4, DPYSL5
  Catalysis of the reaction: 5,6-dihydrouracil + H2O = 3-ureidopropionate. (Gene Ontology, GO_0004157)
UFM1 transferase activity: UFC1, UFL1
  Catalysis of the transfer of UFM1 from one protein to another via the reaction X-UFM1 + Y --> Y-UFM1 + X, where both X-UFM1 and Y-UFM1 are covalent linkages. (Gene Ontology, GO_0071568)
alpha-2C adrenergic receptor binding: ADRA2A, APLP1
  Interacting selectively and non-covalently with an alpha-2C adrenergic receptor. (Gene Ontology, GO_0031696)
dimethylargininase activity: DDAH1, DDAH2
  Catalysis of the reaction: N(G),N(G)-dimethyl-L-arginine + H2O = dimethylamine + L-citrulline. (Gene Ontology, GO_0016403)
deoxynucleotide transmembrane transporter activity: SLC25A19
  Catalyzes transport of all four deoxy (d) NDPs, and, less efficiently, the corresponding dNTPs, in exchange for dNDPs, ADP, or ATP. (Gene Ontology, GO_0030233)
inorganic triphosphate phosphatase activity: RNGTT
  Catalysis of the reaction: H(2)O + triphosphate = diphosphate + phosphate. (Gene Ontology, GO_0050355)
chenodeoxycholate 7-alpha-dehydrogenase (NAD+) activity: HSD17B10
galactose transmembrane transporter activity: SLC2A2, SLC2A3, SLC45A1, SLC5A1
FAD transmembrane transporter activity: SLC25A17, SLC25A32
  Enables the directed movement of flavin-adenine dinucleotide (FAD) across a membrane into, out of or within a cell, or between cells. FAD forms the coenzyme of the prosthetic group of various flavoprotein oxidoreductase enzymes, in which it functions as an electron acceptor by being reversibly converted to its reduced form. (Gene Ontology, GO_0015230)
UDP-glucuronate decarboxylase activity: UXS1
  Catalysis of the reaction: H(+) + UDP-alpha-D-glucuronate = CO(2) + UDP-alpha-D-xylose. (Gene Ontology, GO_0048040)
electron-transferring-flavoprotein dehydrogenase activity: AIFM2, ETFDH
  Catalysis of the reaction: reduced ETF + ubiquinone = ETF + ubiquinol. (Gene Ontology, GO_0004174)
phosphomannomutase activity: PMM1, PMM2
  Catalysis of the reaction: alpha-D-mannose 1-phosphate = D-mannose 6-phosphate. (Gene Ontology, GO_0004615)
imidazolonepropionase activity: AMDHD1
  Catalysis of the reaction: (S)-3-(4-oxo-4,5-dihydro-1H-imidazol-5-yl)propanoic acid + H(2)O = N-formimidoyl-L-glutamate + H(+). (Gene Ontology, GO_0050480)
galactose:proton symporter activity: SLC45A1
mitogen-activated protein kinase p38 binding: DUSP10, DUSP16, MAPK14, NFATC1, PRMT1
  Interacting selectively and non-covalently with mitogen-activated protein kinase p38, an enzyme that catalyzes the transfer of phosphate from ATP to hydroxyl side chains on proteins in response to mitogen activation. (Gene Ontology, GO_0048273)
aryldialkylphosphatase activity: PON1
  Catalysis of the reaction: aryl dialkyl phosphate + H2O = dialkyl phosphate + an aryl alcohol. (Gene Ontology, GO_0004063)
dipeptide transmembrane transporter activity: SLC15A1, SLC15A2, SLC15A3, SLC15A4
adenylate cyclase regulator activity: ADGRV1, CALM1, CALM2, CALM3, GNAS, GRM7
  Modulates the activity of the enzyme that catalyzes the reaction: ATP = 3',5'-cyclic AMP + diphosphate. (Gene Ontology, GO_0010854)
myosin phosphatase activity: MYH3, MYH6, MYH8, PPP1CB
  Catalysis of the reaction: phosphomyosin + H2O = myosin + phosphate. (Gene Ontology, GO_0017018)
ceramide-1-phosphate phosphatase activity: PLPP2, PLPP3, PLPP1
dolichyldiphosphatase activity: DOLPP1
  Catalysis of the reaction: dolichyl diphosphate + H2O = dolichyl phosphate + phosphate. (Gene Ontology, GO_0047874)
glucose-6-phosphatase activity: G6PC1, G6PC2, G6PC3
  Catalysis of the reaction: D-glucopyranose 6-phosphate + H2O = D-glucose + phosphate. D-glucopyranose is also known as D-glucose 6-phosphate. (Gene Ontology, GO_0004346)
double-stranded RNA-specific ribonuclease activity: DICER1, DROSHA, MRPL44
  Catalysis of the hydrolysis of phosphodiester bonds in double-stranded RNA molecules. (Gene Ontology, GO_0032296)
proteinase activated receptor binding: BICD1, PDCD6IP, PHB1
  Interacting selectively and non-covalently with a proteinase activated receptor. (Gene Ontology, GO_0031871)
collagen binding involved in cell-matrix adhesion: ITGA1, ITGA10, ITGA11, ITGA2, ITGB1
  Any collagen binding that occurs as part of cell-matrix adhesion. (Gene Ontology, GO_0098639)

Collection: GO Molecular Function Annotations 2023
